# 3-phosphoinositide-dependent protein kinase activity

Organism: Rattus norvegicus
Source: Gene Ontology annotations
Aspect: molecular function
Evidence codes: IDA direct assay; IEA electronic annotation; ISO sequence orthology; TAS traceable author statement

Phosphatidylinositol-3-phosphate-dependent catalysis of the reaction: ATP + a protein = ADP + a phosphoprotein.

Genes annotated directly (1):
- Pdpk1 (3-phosphoinositide dependent protein kinase-1): enables, IDA PMID:14585963; IDA PMID:16314505; TAS; IEA; 1 more

Identifier: GO:0004676
Synonyms: phosphatidylinositol-3-phosphate protein kinase activity
Parent terms: is a protein serine/threonine kinase activity
